Organism: Homo sapiens
Source: Harmonizome dataset GeneRIF Biological Term Annotations
Set type: biological term
Association: gene-biological term associations from literature-supported statements describing functions of genes
Measurement: association by literature curation

Genes (8):
CREBBP, PTGER2, PTGES, PTGES2, PTGS1, PTGS2, SP1, SP3

Gene list: pges
